# Low Grade Lymphoma (neoplasm)

Organism: Homo sapiens
Source: DisGeNET, curated associations
Class: Neoplastic Process

Associated genes (21):
- BCL2 (BCL2 apoptosis regulator): score 0.35; CTD; 2 papers
- BCL6 (BCL6 transcription repressor): score 0.30; CTD; 1 papers
- BHMT (betaine--homocysteine S-methyltransferase): score 0.30; CTD; 1 papers
- CASP10 (caspase 10): score 0.30; CTD; 0 papers
- CBS (cystathionine beta-synthase): score 0.30; CTD; 1 papers
- CSF2 (colony stimulating factor 2): score 0.30; CTD; 3 papers
- CSF3 (colony stimulating factor 3): score 0.30; CTD; 1 papers
- CYP2E1 (cytochrome P450 family 2 subfamily E member 1): score 0.30; CTD; 1 papers
- EPHX1 (epoxide hydrolase 1): score 0.30; CTD; 1 papers
- FPGS (folylpolyglutamate synthase): score 0.30; CTD; 1 papers
- HLA-DRB1 (major histocompatibility complex, class II, DR beta 1): score 0.30; CTD; 1 papers
- IFNA2 (interferon alpha 2): score 0.30; CTD; 1 papers
- MTHFR (methylenetetrahydrofolate reductase): score 0.30; CTD; 1 papers
- PRF1 (perforin 1): score 0.30; CTD; 0 papers
- SHMT1 (serine hydroxymethyltransferase 1): score 0.30; CTD; 1 papers
- TFRC (transferrin receptor): score 0.30; CTD; 1 papers
- TYMS (thymidylate synthetase): score 0.30; CTD; 1 papers
- RAD54L (RAD54 like): score 0.30; CTD; 0 papers
- BCL10 (BCL10 immune signaling adaptor): score 0.30; CTD; 0 papers
- CHEK2 (checkpoint kinase 2): score 0.30; CTD; 1 papers
- RAD54B (RAD54 homolog B): score 0.30; CTD; 0 papers

UMLS: C0079747
